Organism: Homo sapiens
Source: Probes & Drugs

Targets (4):
- ADRA1D (adrenoceptor alpha 1D): biochemical pActivity 6.29
- HTR1A (5-hydroxytryptamine receptor 1A): biochemical pActivity 10.21; cellular pActivity 8.04
- ADRA1B (adrenoceptor alpha 1B): biochemical pActivity 6.29
- ADRA1A (adrenoceptor alpha 1A): biochemical pActivity 6.29

Compound: PD133187
